Organism: Mus musculus
Source: miEAA, NPInter mature

microRNAs (20):
- mmu-miR-93-3p
- mmu-miR-876-3p
- mmu-miR-1982-3p
- mmu-miR-17-3p
- mmu-miR-7670-3p
- mmu-miR-763
- mmu-miR-20a-3p
- mmu-miR-1951
- mmu-miR-302c-3p
- mmu-miR-541-5p
- mmu-miR-666-3p
- mmu-miR-302b-3p
- mmu-miR-20b-3p
- mmu-miR-211-5p
- mmu-miR-1190
- mmu-miR-106a-5p
- mmu-miR-343
- mmu-miR-188-3p
- mmu-miR-106b-3p
- mmu-miR-204-5p

microRNA set: Khdrbs1
